Set: negative regulation of transporter activity
Species: Homo sapiens
Database: Harmonizome dataset GO Biological Process Annotations 2015
Description: Any process that stops or reduces the activity of a transporter. (Gene Ontology, GO_0032410)
Link: http://amigo.geneontology.org/amigo/term/GO:0032410
Set type: biological process

Genes (45):
- APOA2 (apolipoprotein A2)
- NDFIP2 (Nedd4 family interacting protein 2)
- PLN (phospholamban)
- GNB5 (G protein subunit beta 5)
- GSTO1 (glutathione S-transferase omega 1)
- SRI (sorcin)
- GSTM2 (glutathione S-transferase mu 2)
- TLR9 (toll like receptor 9)
- PPIF (peptidylprolyl isomerase F)
- PKD2 (polycystin 2, transient receptor potential cation channel)
- ADRA2A (adrenoceptor alpha 2A)
- SLN (sarcolipin)
- MMP9 (matrix metallopeptidase 9)
- PRKCE (protein kinase C epsilon)
- OXSR1 (oxidative stress responsive kinase 1)
- ANK3 (ankyrin 3)
- ATP1A2 (ATPase Na+/K+ transporting subunit alpha 2)
- SNCA (synuclein alpha)
- EPO (erythropoietin)
- FGF12 (fibroblast growth factor 12)
- CTTNBP2NL (CTTNBP2 N-terminal like)
- ACTN2 (actinin alpha 2)
- CLIC2 (CLIC family member 2)
- ANO9 (anoctamin 9)
- CAMK2D (calcium/calmodulin dependent protein kinase II delta)
- FKBP1B (FKBP prolyl isomerase 1B)
- CAB39 (calcium binding protein 39)
- NEDD4L (NEDD4 like E3 ubiquitin protein ligase)
- CAV3 (caveolin 3)
- TWIST1 (twist family bHLH transcription factor 1)
- DRD2 (dopamine receptor D2)
- CABP1 (calcium binding protein 1)
- STK39 (serine/threonine kinase 39)
- TRDN (triadin)
- CRHR1 (corticotropin releasing hormone receptor 1)
- NDFIP1 (Nedd4 family interacting protein 1)
- TCAF2 (TRPM8 channel associated factor 2)
- DRD3 (dopamine receptor D3)
- CASQ2 (calsequestrin 2)
- FKBP1A (FKBP prolyl isomerase 1A)
- DRD4 (dopamine receptor D4)
- KCNRG (potassium channel regulator)
- WWP2 (WW domain containing E3 ubiquitin protein ligase 2)
- RNF207 (ring finger protein 207)
- NHERF1 (NHERF family PDZ scaffold protein 1)
